Gene list: GOCC_PERICENTRIC_HETEROCHROMATIN
Species: Mus musculus
Database: MSigDB 2026.2.Mm, GO cellular component
Description: pericentric heterochromatin
Exact source: GO:0005721

Members (46):
- Suv39h1 (suppressor of variegation 3-9 1)
- Ikzf1 (IKAROS family zinc finger 1)
- H2al1o (H2A histone family member L1O)
- Zfp618 (zinc finger protein 618)
- Sirt6 (sirtuin 6)
- H2al1n (H2A histone family member L1N)
- Kdm4a (lysine (K)-specific demethylase 4A)
- H2al1k (H2A histone family member L1K)
- H2al2a (H2A histone family member L2A)
- Uhrf2 (ubiquitin-like, containing PHD and RING finger domains 2)
- Chrac1 (chromatin accessibility complex 1)
- Smarca5 (SNF2 related chromatin remodeling ATPase 5)
- Snai1 (snail family zinc finger 1)
- Dnmt1 (DNA methyltransferase 1)
- Kmt5c (lysine methyltransferase 5C)
- Baz1b (bromodomain adjacent to zinc finger domain, 1B)
- Cenpb (centromere protein B)
- Pole3 (polymerase (DNA directed), epsilon 3 (p17 subunit))
- H2al1a (H2A histone family member L1A)
- H2al1j (H2A histone family member L1J)
- H2al1e (H2A histone family member L1E)
- Incenp (inner centromere protein)
- Kdm4d (lysine (K)-specific demethylase 4D)
- Suv39h2 (suppressor of variegation 3-9 2)
- G2e3 (G2/M-phase specific E3 ubiquitin ligase)
- Cbx1 (chromobox 1)
- Baz1a (bromodomain adjacent to zinc finger domain 1A)
- Cfdp1 (craniofacial development protein 1)
- Atrx (ATRX, chromatin remodeler)
- H2al1m (H2A histone family member L1M)
- Cbx5 (chromobox 5)
- Zfp512 (zinc finger protein 512)
- H2al1b (H2A histone family member L1B)
- Cenpa (centromere protein A)
- Zfp512b (zinc finger protein 512B)
- Macroh2a1 (macroH2A.1 histone)
- Ezh2 (enhancer of zeste 2 polycomb repressive complex 2 subunit)
- Cbx3 (chromobox 3)
- Ncapd3 (non-SMC condensin II complex, subunit D3)
- Lrwd1 (leucine-rich repeats and WD repeat domain containing 1)
- Kdm4b (lysine (K)-specific demethylase 4B)
- Flywch1 (FLYWCH-type zinc finger 1)
- Esco2 (establishment of sister chromatid cohesion N-acetyltransferase 2)
- Hells (helicase, lymphoid specific)
- Kdm4c (lysine (K)-specific demethylase 4C)
- Cenpc1 (centromere protein C1)
